Organism: Macaca mulatta
Source: Gene Ontology annotations
Aspect: molecular function
Evidence codes: IBA biological aspect of ancestor; IEA electronic annotation

Genes annotated directly (1):
- DOLK: enables, IBA; IEA

GO term: dolichol kinase activity
Catalysis of the reaction: CTP + dolichol = CDP + dolichyl phosphate.
Identifier: GO:0004168
Parent terms: is a kinase activity; is a phosphotransferase activity, alcohol group as acceptor
